Organism: Nakaseomyces glabratus CBS 138
Source: Candida Genome Database phenotype annotations

Genes whose perturbation gives this phenotype (7):
- PDR1 (drug-responsive transcription factor PDR1): gain of function, haploid, classical genetics PMID:36448018
- UBP10 (ubiquitin-specific protease UBP10): null, haploid, classical genetics PMID:41481127
- UPC2A: gain of function, haploid, classical genetics PMID:36448018
- ERG3 (C-5 sterol desaturase): gain of function, haploid, classical genetics PMID:36448018
- ATP22 (Atp22p): null, haploid, classical genetics PMID:38242855
- BRE1 (E3 ubiquitin-protein ligase BRE1): null, haploid, classical genetics PMID:40850399
- ATP3 (F1F0 ATP synthase subunit gamma): null, haploid, classical genetics PMID:38242855

Phenotype: resistance to chemicals: increased (azole)
Parent terms: is a resistance to chemicals: increased
